Transcription factor: ZNF146 (zinc finger protein 146)
Species: Homo sapiens
Database: ChEA3 tissue library, brain
Content: genes co-expressed with the factor in samples of this tissue

Co-expressed genes (300):
AEBP2, FOXN2, NUP155, RP11-15P13.1, ETNK1, ARF6, DNA2, ZNF286A, CSNK1A1, BPTF, MRPS6P2, TRIM13, EIF4E, TMEM33, TASOR, UACA, MMS22L, TCF12, SET, ANKRD10, PPP1CB, ARID2, RP11-572P18.1, DDX5, MAPK1IP1L,
DLGAP5, STT3A, RO60, BZW1, SRSF6, CCNC, SNRPGP10, PHIP, CBX5, LSM12, SAR1A, HNRNPH1, CCNG1, SRSF10, ZNF518B, ZNF85, DDX3Y, IDH1, RIMKLB, GNAI3, XPO1, SALL3, MAP3K1, SBNO1, HAT1,
CXADR, TLK1, CDK1, POLR2B, GDI2, SDCBP, PAFAH1B2, NHSL1, UBA6, AASS, ERGIC2, BNIP3L, HMGCR, C6orf62, SPATA13, BEST3, ABCE1, DTL, SOX4, MTPAP, LDHB, PRPF40A, ZCCHC10, SRP9, NSRP1,
LDHAL6CP, EIF3E, PTPRG, COPB1, DCUN1D4, TMEM41B, NONO, NUP107, MAML2, SMC2, SRSF3, CTB-2L9.1, CASP2, P4HA1, RSPRY1, SRGAP2B, NUSAP1, CCND2, KIF20B, ASPM, R3HCC1L, ZNF780A, PPIL4, CHD1, TAF1B,
BCLAF1, CKAP5, THOC2, SLC35F1, SRGAP2C, DCLRE1C, WTAP, TMEM209, THUMPD1, ECT2, TOP2A, ANP32E, RRM1, TTK, BTAF1, RANBP17, REST, OMD, PPP6R3, G3BP1, PSPHP1, PRIM1, WEE1, DDX3X, HMGCS1,
CKS2, TMX1, NEMP1, TP53INP1, PAPOLA, STRN3, CDK6, XRCC5, CHD9, IGDCC4, NUP43, BUB1, THRAP3, RECQL, CBR4, KIF11, TMPO, EED, SLC16A1, TEAD1, HAUS6, PAN3, CD164, PFN2, RDH16,
BARD1, ARL17B, CACUL1, SSR1, RAD21, C18orf54, MRPL42, VNN3P, PAICS, AP3M1, UHRF2, RP3-391O22.1, TSPAN6, UBA3, CEP192, SLC39A9, SMCO3, C9orf72, NDC80, DHX15, RP11-500M8.7, NFIA, RPL7, SF3B1, PGM3,
FERRY3, TBL1XR1, PDCD4, ZNF451, MORF4L1, TIA1, TECRL, CAPZA1, HIF1A, SMARCAD1, NBPF14, GPBP1, PRKD3, MIER1, SERINC5, ARF4, CALU, SEPTIN2, CORO1C, SMC4, TIGD1, CENPF, CHP1, RP11-234B24.6, RP11-611O2.3,
FAM117B, MCTP2, PPIP5K2, LBR, N4BP2, PTTG1, OCLN, TCP1, TMTC3, DBF4, POGZ, RP11-638L3.4, RPS3A, XRCC4, NBPF10, ABCA1, KLRG1, MMADHC, FZD3, PSMA4, SEPTIN11, POGLUT1, VTA1, HIBCH, SCART1,
PSMA2, HLTF, HMGN4, TGIF1, ZMYM1, EFCAB3, DUSP6, FNIP1, ZNF22, ZNF644, PTGFRN, PTPRZ1, CRYZ, POLI, MORF4L2, SEC22B, EIF4G2, EYA4, ORC3, RNGTT, ZFX, HECA, MARCHF6, RNF13, DLD,
XRRA1, MTF2, MARCKS, LYL1, MED23, SUB1, ZNF292, MCOLN3, HMGN2, GPATCH2L, CDCA7, ZFHX4, CIP2A, CDH12P2, RBMX, NCAPG, SINHCAF, PCMTD2, NEDD1, FIGN, FGD4, CDC7, RND3, MMP16, FOXG1,
ADH4, VDAC3, SEMA6A, LCORL, HBP1, ILF2, ZNF654, STMN1, ZNF300, ZNF518A, DCTN4, ARL6IP1, CDC23, DCUN1D1, RFX3, TOR1AIP2, ZBTB33, BAG4, ZNF124, PTBP2, BROX, CKAP2, SLC30A7, DELEC1, PROZ
